Organism: Homo sapiens
Source: Harmonizome dataset PFOCR Pathway Figure Associations 2024
Set type: pathway
Association: protein-pathway associations extracted from figures in published literature
Measurement: association by literature curation

Genes (41):
- ABAT (4-aminobutyrate aminotransferase)
- AGL (amylo-alpha-1,6-glucosidase and 4-alpha-glucanotransferase)
- ALB (albumin)
- APOE (apolipoprotein E)
- B2M (beta-2-microglobulin)
- C4B (complement C4B (Chido/Rodgers blood group))
- CS (citrate synthase)
- DBI (diazepam binding inhibitor, acyl-CoA binding protein)
- EPN2 (epsin 2)
- FH (fumarate hydratase)
- IDH3G (isocitrate dehydrogenase (NAD(+)) 3 non-catalytic subunit gamma)
- IFNG (interferon gamma)
- MDH1 (malate dehydrogenase 1)
- MDH2 (malate dehydrogenase 2)
- PSMA1 (proteasome 20S subunit alpha 1)
- PSMB1 (proteasome 20S subunit beta 1)
- PSMB10 (proteasome 20S subunit beta 10)
- PSMB3 (proteasome 20S subunit beta 3)
- PSMB8 (proteasome 20S subunit beta 8)
- PSMB9 (proteasome 20S subunit beta 9)
- PSMC2 (proteasome 26S subunit, ATPase 2)
- PSMC3 (proteasome 26S subunit, ATPase 3)
- PSMC4 (proteasome 26S subunit, ATPase 4)
- PSMD1 (proteasome 26S subunit, non-ATPase 1)
- PSMD10 (proteasome 26S subunit, non-ATPase 10)
- PSMD11 (proteasome 26S subunit, non-ATPase 11)
- PSMD12 (proteasome 26S subunit, non-ATPase 12)
- PSMD13 (proteasome 26S subunit, non-ATPase 13)
- PSMD14 (proteasome 26S subunit, non-ATPase 14)
- PSMD6 (proteasome 26S subunit, non-ATPase 6)
- PSMD7 (proteasome 26S subunit, non-ATPase 7)
- PSMD9 (proteasome 26S subunit, non-ATPase 9)
- PSME3 (proteasome activator subunit 3)
- RPN1 (ribophorin I)
- RPN2 (ribophorin II)
- TOLLIP (toll interacting protein)
- TRIM17 (tripartite motif containing 17)
- UBE2B (ubiquitin conjugating enzyme E2 B)
- UBE2D2 (ubiquitin conjugating enzyme E2 D2)
- UBE2E1 (ubiquitin conjugating enzyme E2 E1)
- UBE2E3 (ubiquitin conjugating enzyme E2 E3)

Set: PMC2955136__F4
Highly expressed proteins in zygotes (Pathway Figure Optical Character Recognition, )
Study: PMC2955136
Link: https://pfocr.wikipathways.org/figures/PMC2955136__F4.html
